Organism: Homo sapiens
Source: DSigDB
Evidence: approved drug, ChEMBL activity

Targets (3):
- HSD17B10 (hydroxysteroid 17-beta dehydrogenase 10): Potency 15848.9 nM; Potency 25118.9 nM
- KDM4E (lysine demethylase 4E): Potency 25118.9 nM
- NFE2L2 (NFE2 like bZIP transcription factor 2): Potency 5804.8 nM

Compound: bumetanide
